# TG(22:1(13Z)/18:4(6Z,9Z,12Z,15Z)/22:5(4Z,7Z,10Z,13Z,16Z))

Organism: Homo sapiens
Source: Harmonizome dataset HMDB Metabolites of Enzymes
Set type: metabolite
Association: protein-metabolite associations by manual literature curation
Measurement: association by literature curation

Genes (34):
PNLIPRP2, PNPLA3, LPL, CD36, LIPF, PLB1, APOA4, APOC3, CEL, CPT1B, MGLL, APOE, DGAT1, MOGAT2, PNLIP, DGAT2, APOA5, PNPLA4, LIPA, LIPC, LIPE, CES1, MOGAT1, SLC27A1, PNLIPRP1,
MOGAT3, MTTP, LIPG, CPT1A, CPT2, P4HB, APOB, CETP, APOA1

Link: http://www.hmdb.ca/metabolites/HMDB51825
